microRNA set: transmembrane transporter binding (GO:0044325)
Species: Homo sapiens
Database: miEAA, GO Annotations indirect mature

microRNAs (1419):
hsa-let-7a-2-3p, hsa-let-7a-3p, hsa-let-7a-5p, hsa-let-7b-3p, hsa-let-7b-5p, hsa-let-7c-3p, hsa-let-7c-5p, hsa-let-7d-5p, hsa-let-7e-5p, hsa-let-7f-1-3p, hsa-let-7f-2-3p, hsa-let-7f-5p, hsa-let-7g-3p, hsa-let-7g-5p, hsa-let-7i-3p, hsa-let-7i-5p, hsa-miR-1-3p, hsa-miR-100-5p, hsa-miR-101-3p, hsa-miR-103a-3p, hsa-miR-106a-3p, hsa-miR-106a-5p, hsa-miR-106b-5p, hsa-miR-107, hsa-miR-10a-5p,
hsa-miR-10b-3p, hsa-miR-1178-3p, hsa-miR-1178-5p, hsa-miR-1179, hsa-miR-1180-5p, hsa-miR-1185-1-3p, hsa-miR-1185-2-3p, hsa-miR-1193, hsa-miR-1200, hsa-miR-1204, hsa-miR-1207-5p, hsa-miR-1208, hsa-miR-122-3p, hsa-miR-122-5p, hsa-miR-1225-3p, hsa-miR-1225-5p, hsa-miR-1226-3p, hsa-miR-1226-5p, hsa-miR-1227-3p, hsa-miR-1228-3p, hsa-miR-1229-3p, hsa-miR-1229-5p, hsa-miR-122b-3p, hsa-miR-122b-5p, hsa-miR-1233-3p,
hsa-miR-1233-5p, hsa-miR-1234-3p, hsa-miR-1236-3p, hsa-miR-1237-3p, hsa-miR-1237-5p, hsa-miR-1238-3p, hsa-miR-124-3p, hsa-miR-1245a, hsa-miR-1245b-3p, hsa-miR-1245b-5p, hsa-miR-1246, hsa-miR-1247-3p, hsa-miR-1247-5p, hsa-miR-1248, hsa-miR-1249-5p, hsa-miR-1250-3p, hsa-miR-1252-3p, hsa-miR-1252-5p, hsa-miR-1253, hsa-miR-1255a, hsa-miR-1255b-5p, hsa-miR-1257, hsa-miR-125a-3p, hsa-miR-125a-5p, hsa-miR-125b-2-3p,
hsa-miR-125b-5p, hsa-miR-1261, hsa-miR-1264, hsa-miR-1265, hsa-miR-1266-3p, hsa-miR-1266-5p, hsa-miR-127-5p, hsa-miR-1271-3p, hsa-miR-1272, hsa-miR-1273h-5p, hsa-miR-1275, hsa-miR-1276, hsa-miR-1277-5p, hsa-miR-1278, hsa-miR-1279, hsa-miR-128-3p, hsa-miR-1281, hsa-miR-1285-3p, hsa-miR-1288-5p, hsa-miR-1289, hsa-miR-129-1-3p, hsa-miR-129-2-3p, hsa-miR-129-5p, hsa-miR-1290, hsa-miR-1292-3p,
hsa-miR-1293, hsa-miR-1294, hsa-miR-1295b-5p, hsa-miR-1296-5p, hsa-miR-1297, hsa-miR-1301-3p, hsa-miR-1303, hsa-miR-1304-3p, hsa-miR-1304-5p, hsa-miR-1305, hsa-miR-1306-5p, hsa-miR-1307-3p, hsa-miR-130a-3p, hsa-miR-130b-3p, hsa-miR-130b-5p, hsa-miR-1321, hsa-miR-1323, hsa-miR-1324, hsa-miR-133a-3p, hsa-miR-134-3p, hsa-miR-1343-3p, hsa-miR-1343-5p, hsa-miR-135a-5p, hsa-miR-136-5p, hsa-miR-137-3p,
hsa-miR-139-5p, hsa-miR-140-3p, hsa-miR-142-3p, hsa-miR-142-5p, hsa-miR-143-3p, hsa-miR-143-5p, hsa-miR-144-5p, hsa-miR-145-5p, hsa-miR-1468-3p, hsa-miR-146a-3p, hsa-miR-146a-5p, hsa-miR-146b-5p, hsa-miR-147a, hsa-miR-148b-3p, hsa-miR-149-3p, hsa-miR-149-5p, hsa-miR-150-3p, hsa-miR-151a-5p, hsa-miR-151b, hsa-miR-152-5p, hsa-miR-153-5p, hsa-miR-1538, hsa-miR-155-5p, hsa-miR-15a-5p, hsa-miR-15b-5p,
hsa-miR-16-5p, hsa-miR-17-3p, hsa-miR-17-5p, hsa-miR-181a-5p, hsa-miR-181b-5p, hsa-miR-181c-5p, hsa-miR-181d-5p, hsa-miR-182-3p, hsa-miR-182-5p, hsa-miR-1825, hsa-miR-1827, hsa-miR-183-3p, hsa-miR-183-5p, hsa-miR-185-3p, hsa-miR-185-5p, hsa-miR-186-3p, hsa-miR-186-5p, hsa-miR-187-3p, hsa-miR-187-5p, hsa-miR-18a-3p, hsa-miR-18a-5p, hsa-miR-18b-5p, hsa-miR-1909-3p, hsa-miR-190a-3p, hsa-miR-1910-3p,
hsa-miR-1911-3p, hsa-miR-1911-5p, hsa-miR-1912-3p, hsa-miR-1913, hsa-miR-1914-3p, hsa-miR-1914-5p, hsa-miR-1915-3p, hsa-miR-1915-5p, hsa-miR-192-3p, hsa-miR-192-5p, hsa-miR-193a-3p, hsa-miR-193b-3p, hsa-miR-193b-5p, hsa-miR-194-3p, hsa-miR-194-5p, hsa-miR-195-5p, hsa-miR-196a-3p, hsa-miR-196a-5p, hsa-miR-196b-5p, hsa-miR-197-3p, hsa-miR-1972, hsa-miR-1976, hsa-miR-198, hsa-miR-199a-3p, hsa-miR-199a-5p,
hsa-miR-199b-3p, hsa-miR-199b-5p, hsa-miR-19a-3p, hsa-miR-19a-5p, hsa-miR-19b-1-5p, hsa-miR-19b-2-5p, hsa-miR-19b-3p, hsa-miR-200a-3p, hsa-miR-200a-5p, hsa-miR-200b-3p, hsa-miR-200c-3p, hsa-miR-200c-5p, hsa-miR-202-3p, hsa-miR-203a-3p, hsa-miR-203a-5p, hsa-miR-203b-3p, hsa-miR-204-3p, hsa-miR-204-5p, hsa-miR-205-5p, hsa-miR-2053, hsa-miR-206, hsa-miR-208a-5p, hsa-miR-208b-5p, hsa-miR-20a-5p, hsa-miR-20b-3p,
hsa-miR-20b-5p, hsa-miR-21-3p, hsa-miR-21-5p, hsa-miR-210-3p, hsa-miR-211-3p, hsa-miR-211-5p, hsa-miR-2110, hsa-miR-2113, hsa-miR-2114-5p, hsa-miR-2115-5p, hsa-miR-2116-3p, hsa-miR-214-3p, hsa-miR-214-5p, hsa-miR-215-5p, hsa-miR-216a-3p, hsa-miR-216b-3p, hsa-miR-216b-5p, hsa-miR-218-5p, hsa-miR-22-3p, hsa-miR-22-5p, hsa-miR-221-3p, hsa-miR-221-5p, hsa-miR-222-3p, hsa-miR-222-5p, hsa-miR-223-3p,
hsa-miR-223-5p, hsa-miR-224-3p, hsa-miR-224-5p, hsa-miR-2276-3p, hsa-miR-2277-3p, hsa-miR-2278, hsa-miR-2355-3p, hsa-miR-2355-5p, hsa-miR-2392, hsa-miR-23a-3p, hsa-miR-23a-5p, hsa-miR-23b-3p, hsa-miR-23b-5p, hsa-miR-24-3p, hsa-miR-2467-3p, hsa-miR-2467-5p, hsa-miR-25-3p, hsa-miR-25-5p, hsa-miR-2681-3p, hsa-miR-2681-5p, hsa-miR-2682-3p, hsa-miR-2682-5p, hsa-miR-26a-5p, hsa-miR-26b-3p, hsa-miR-26b-5p,
hsa-miR-27a-3p, hsa-miR-27b-3p, hsa-miR-27b-5p, hsa-miR-28-5p, hsa-miR-2861, hsa-miR-296-3p, hsa-miR-297, hsa-miR-298, hsa-miR-29a-3p, hsa-miR-29b-3p, hsa-miR-29c-3p, hsa-miR-301a-3p, hsa-miR-301a-5p, hsa-miR-301b-3p, hsa-miR-301b-5p, hsa-miR-302a-3p, hsa-miR-302a-5p, hsa-miR-302b-3p, hsa-miR-302c-3p, hsa-miR-302c-5p, hsa-miR-302d-3p, hsa-miR-302e, hsa-miR-302f, hsa-miR-3064-5p, hsa-miR-3065-3p,
hsa-miR-30a-3p, hsa-miR-30a-5p, hsa-miR-30b-3p, hsa-miR-30b-5p, hsa-miR-30c-1-3p, hsa-miR-30c-2-3p, hsa-miR-30c-5p, hsa-miR-30d-3p, hsa-miR-30d-5p, hsa-miR-30e-3p, hsa-miR-30e-5p, hsa-miR-31-3p, hsa-miR-31-5p, hsa-miR-3117-5p, hsa-miR-3119, hsa-miR-3120-3p, hsa-miR-3120-5p, hsa-miR-3121-3p, hsa-miR-3122, hsa-miR-3123, hsa-miR-3125, hsa-miR-3126-5p, hsa-miR-3127-3p, hsa-miR-3127-5p, hsa-miR-3128,
hsa-miR-3129-5p, hsa-miR-3133, hsa-miR-3134, hsa-miR-3135a, hsa-miR-3135b, hsa-miR-3136-5p, hsa-miR-3139, hsa-miR-3140-3p, hsa-miR-3142, hsa-miR-3144-3p, hsa-miR-3145-3p, hsa-miR-3145-5p, hsa-miR-3148, hsa-miR-3150a-3p, hsa-miR-3150b-3p, hsa-miR-3152-5p, hsa-miR-3153, hsa-miR-3155a, hsa-miR-3155b, hsa-miR-3157-3p, hsa-miR-3157-5p, hsa-miR-3158-5p, hsa-miR-3160-3p, hsa-miR-3161, hsa-miR-3162-3p,
hsa-miR-3163, hsa-miR-3166, hsa-miR-3167, hsa-miR-3171, hsa-miR-3173-3p, hsa-miR-3175, hsa-miR-3176, hsa-miR-3178, hsa-miR-3179, hsa-miR-3180, hsa-miR-3180-3p, hsa-miR-3183, hsa-miR-3184-5p, hsa-miR-3185, hsa-miR-3187-3p, hsa-miR-3187-5p, hsa-miR-3188, hsa-miR-3189-5p, hsa-miR-3190-5p, hsa-miR-3191-5p, hsa-miR-3192-3p, hsa-miR-3192-5p, hsa-miR-3194-5p, hsa-miR-3196, hsa-miR-3199,
hsa-miR-32-3p, hsa-miR-32-5p, hsa-miR-3201, hsa-miR-3202, hsa-miR-320a-3p, hsa-miR-320c, hsa-miR-323a-5p, hsa-miR-324-3p, hsa-miR-324-5p, hsa-miR-328-3p, hsa-miR-329-3p, hsa-miR-329-5p, hsa-miR-330-3p, hsa-miR-330-5p, hsa-miR-331-3p, hsa-miR-335-3p, hsa-miR-335-5p, hsa-miR-338-5p, hsa-miR-339-5p, hsa-miR-33a-3p, hsa-miR-33a-5p, hsa-miR-33b-5p, hsa-miR-340-3p, hsa-miR-340-5p, hsa-miR-342-3p,
hsa-miR-342-5p, hsa-miR-34a-3p, hsa-miR-34a-5p, hsa-miR-34b-3p, hsa-miR-34b-5p, hsa-miR-34c-3p, hsa-miR-34c-5p, hsa-miR-3605-5p, hsa-miR-3606-3p, hsa-miR-3606-5p, hsa-miR-3609, hsa-miR-361-3p, hsa-miR-361-5p, hsa-miR-3611, hsa-miR-3612, hsa-miR-3613-3p, hsa-miR-3614-5p, hsa-miR-3616-3p, hsa-miR-3617-5p, hsa-miR-3619-5p, hsa-miR-362-3p, hsa-miR-3620-3p, hsa-miR-3622a-3p, hsa-miR-3622a-5p, hsa-miR-3622b-3p,
hsa-miR-3622b-5p, hsa-miR-363-3p, hsa-miR-3646, hsa-miR-3650, hsa-miR-3652, hsa-miR-3657, hsa-miR-3659, hsa-miR-3662, hsa-miR-3664-3p, hsa-miR-3665, hsa-miR-3666, hsa-miR-3667-3p, hsa-miR-367-3p, hsa-miR-3672, hsa-miR-3674, hsa-miR-3675-3p, hsa-miR-3677-5p, hsa-miR-3678-3p, hsa-miR-3679-3p, hsa-miR-3680-3p, hsa-miR-3681-3p, hsa-miR-3688-5p, hsa-miR-3689a-3p, hsa-miR-3689b-3p, hsa-miR-3689c,
hsa-miR-3689d, hsa-miR-369-3p, hsa-miR-3690, hsa-miR-3691-3p, hsa-miR-370-3p, hsa-miR-372-3p, hsa-miR-373-3p, hsa-miR-374a-5p, hsa-miR-374b-5p, hsa-miR-374c-3p, hsa-miR-374c-5p, hsa-miR-375-3p, hsa-miR-376a-3p, hsa-miR-376b-3p, hsa-miR-376c-3p, hsa-miR-377-3p, hsa-miR-377-5p, hsa-miR-378a-3p, hsa-miR-378a-5p, hsa-miR-378j, hsa-miR-381-5p, hsa-miR-382-3p, hsa-miR-382-5p, hsa-miR-383-3p, hsa-miR-3908,
hsa-miR-3911, hsa-miR-3913-5p, hsa-miR-3914, hsa-miR-3915, hsa-miR-3916, hsa-miR-3918, hsa-miR-3919, hsa-miR-3921, hsa-miR-3922-3p, hsa-miR-3924, hsa-miR-3925-5p, hsa-miR-3926, hsa-miR-3927-3p, hsa-miR-3928-3p, hsa-miR-3928-5p, hsa-miR-3929, hsa-miR-3934-3p, hsa-miR-3940-5p, hsa-miR-3941, hsa-miR-3942-3p, hsa-miR-3942-5p, hsa-miR-3943, hsa-miR-3944-5p, hsa-miR-3960, hsa-miR-3973,
hsa-miR-3974, hsa-miR-3975, hsa-miR-3977, hsa-miR-3978, hsa-miR-409-3p, hsa-miR-410-3p, hsa-miR-411-5p, hsa-miR-412-3p, hsa-miR-421, hsa-miR-423-3p, hsa-miR-423-5p, hsa-miR-424-3p, hsa-miR-424-5p, hsa-miR-4251, hsa-miR-4252, hsa-miR-4253, hsa-miR-4254, hsa-miR-4255, hsa-miR-4257, hsa-miR-4258, hsa-miR-4260, hsa-miR-4261, hsa-miR-4262, hsa-miR-4263, hsa-miR-4264,
hsa-miR-4266, hsa-miR-4267, hsa-miR-4269, hsa-miR-4270, hsa-miR-4271, hsa-miR-4272, hsa-miR-4275, hsa-miR-4276, hsa-miR-4277, hsa-miR-4278, hsa-miR-4279, hsa-miR-4280, hsa-miR-4281, hsa-miR-4282, hsa-miR-4284, hsa-miR-4286, hsa-miR-429, hsa-miR-4292, hsa-miR-4295, hsa-miR-4297, hsa-miR-4299, hsa-miR-4300, hsa-miR-4304, hsa-miR-4306, hsa-miR-4308,
hsa-miR-431-5p, hsa-miR-4310, hsa-miR-4311, hsa-miR-4318, hsa-miR-432-3p, hsa-miR-432-5p, hsa-miR-4321, hsa-miR-4323, hsa-miR-4324, hsa-miR-4325, hsa-miR-4328, hsa-miR-433-3p, hsa-miR-4330, hsa-miR-4418, hsa-miR-4422, hsa-miR-4423-3p, hsa-miR-4425, hsa-miR-4428, hsa-miR-4430, hsa-miR-4433a-3p, hsa-miR-4433b-3p, hsa-miR-4433b-5p, hsa-miR-4434, hsa-miR-4435, hsa-miR-4436b-3p,
hsa-miR-4439, hsa-miR-4441, hsa-miR-4443, hsa-miR-4445-5p, hsa-miR-4446-5p, hsa-miR-4447, hsa-miR-4450, hsa-miR-4451, hsa-miR-4453, hsa-miR-4457, hsa-miR-4458, hsa-miR-4462, hsa-miR-4463, hsa-miR-4464, hsa-miR-4465, hsa-miR-4466, hsa-miR-4467, hsa-miR-4468, hsa-miR-4470, hsa-miR-4471, hsa-miR-4472, hsa-miR-4473, hsa-miR-4474-3p, hsa-miR-4476, hsa-miR-4478,
hsa-miR-4480, hsa-miR-4483, hsa-miR-4485-5p, hsa-miR-4486, hsa-miR-4487, hsa-miR-4488, hsa-miR-4492, hsa-miR-4495, hsa-miR-4496, hsa-miR-4497, hsa-miR-4498, hsa-miR-449b-3p, hsa-miR-449c-5p, hsa-miR-4500, hsa-miR-4501, hsa-miR-4502, hsa-miR-4505, hsa-miR-4506, hsa-miR-4507, hsa-miR-4508, hsa-miR-450a-1-3p, hsa-miR-450b-3p, hsa-miR-450b-5p, hsa-miR-4510, hsa-miR-4511,
hsa-miR-4512, hsa-miR-4513, hsa-miR-4514, hsa-miR-4516, hsa-miR-4517, hsa-miR-4518, hsa-miR-451a, hsa-miR-451b, hsa-miR-4524b-3p, hsa-miR-4525, hsa-miR-4528, hsa-miR-4530, hsa-miR-4533, hsa-miR-4534, hsa-miR-4537, hsa-miR-4538, hsa-miR-454-3p, hsa-miR-4540, hsa-miR-455-3p, hsa-miR-4632-5p, hsa-miR-4635, hsa-miR-4638-5p, hsa-miR-4639-3p, hsa-miR-4639-5p, hsa-miR-4642,
hsa-miR-4643, hsa-miR-4644, hsa-miR-4645-5p, hsa-miR-4646-3p, hsa-miR-4646-5p, hsa-miR-4648, hsa-miR-4649-3p, hsa-miR-4649-5p, hsa-miR-4650-3p, hsa-miR-4650-5p, hsa-miR-4651, hsa-miR-4652-3p, hsa-miR-4653-5p, hsa-miR-4654, hsa-miR-4658, hsa-miR-4659a-3p, hsa-miR-4659b-3p, hsa-miR-466, hsa-miR-4662a-3p, hsa-miR-4664-5p, hsa-miR-4665-5p, hsa-miR-4668-3p, hsa-miR-4668-5p, hsa-miR-4669, hsa-miR-4671-3p,
hsa-miR-4672, hsa-miR-4673, hsa-miR-4676-5p, hsa-miR-4678, hsa-miR-4680-5p, hsa-miR-4682, hsa-miR-4683, hsa-miR-4684-5p, hsa-miR-4687-3p, hsa-miR-4688, hsa-miR-4690-3p, hsa-miR-4690-5p, hsa-miR-4691-3p, hsa-miR-4691-5p, hsa-miR-4692, hsa-miR-4693-3p, hsa-miR-4693-5p, hsa-miR-4695-3p, hsa-miR-4695-5p, hsa-miR-4696, hsa-miR-4697-5p, hsa-miR-4699-3p, hsa-miR-4699-5p, hsa-miR-4701-5p, hsa-miR-4703-5p,
hsa-miR-4704-3p, hsa-miR-4706, hsa-miR-4708-3p, hsa-miR-4708-5p, hsa-miR-4709-3p, hsa-miR-4710, hsa-miR-4711-3p, hsa-miR-4711-5p, hsa-miR-4712-5p, hsa-miR-4713-5p, hsa-miR-4714-3p, hsa-miR-4716-3p, hsa-miR-4716-5p, hsa-miR-4720-5p, hsa-miR-4721, hsa-miR-4722-3p, hsa-miR-4722-5p, hsa-miR-4723-3p, hsa-miR-4723-5p, hsa-miR-4724-3p, hsa-miR-4725-3p, hsa-miR-4726-3p, hsa-miR-4727-5p, hsa-miR-4728-5p, hsa-miR-4729,
hsa-miR-4731-3p, hsa-miR-4731-5p, hsa-miR-4733-3p, hsa-miR-4735-3p, hsa-miR-4736, hsa-miR-4737, hsa-miR-4739, hsa-miR-4740-5p, hsa-miR-4742-3p, hsa-miR-4743-3p, hsa-miR-4743-5p, hsa-miR-4745-3p, hsa-miR-4747-5p, hsa-miR-4748, hsa-miR-4749-5p, hsa-miR-4750-3p, hsa-miR-4753-3p, hsa-miR-4755-3p, hsa-miR-4755-5p, hsa-miR-4756-5p, hsa-miR-4757-5p, hsa-miR-4760-3p, hsa-miR-4761-3p, hsa-miR-4761-5p, hsa-miR-4762-3p,
hsa-miR-4763-3p, hsa-miR-4765, hsa-miR-4766-3p, hsa-miR-4766-5p, hsa-miR-4768-3p, hsa-miR-4769-5p, hsa-miR-4770, hsa-miR-4772-3p, hsa-miR-4773, hsa-miR-4774-3p, hsa-miR-4775, hsa-miR-4776-3p, hsa-miR-4777-5p, hsa-miR-4778-3p, hsa-miR-4778-5p, hsa-miR-4779, hsa-miR-4781-3p, hsa-miR-4781-5p, hsa-miR-4783-5p, hsa-miR-4784, hsa-miR-4786-3p, hsa-miR-4786-5p, hsa-miR-4787-5p, hsa-miR-4789-3p, hsa-miR-4789-5p,
hsa-miR-4790-3p, hsa-miR-4791, hsa-miR-4793-3p, hsa-miR-4793-5p, hsa-miR-4794, hsa-miR-4796-3p, hsa-miR-4797-3p, hsa-miR-4797-5p, hsa-miR-4799-3p, hsa-miR-4801, hsa-miR-4802-3p, hsa-miR-4802-5p, hsa-miR-483-5p, hsa-miR-484, hsa-miR-485-5p, hsa-miR-486-3p, hsa-miR-486-5p, hsa-miR-490-5p, hsa-miR-491-3p, hsa-miR-491-5p, hsa-miR-493-3p, hsa-miR-493-5p, hsa-miR-494-3p, hsa-miR-495-5p, hsa-miR-497-5p,
hsa-miR-498-5p, hsa-miR-4999-5p, hsa-miR-5001-3p, hsa-miR-5001-5p, hsa-miR-5002-5p, hsa-miR-5003-3p, hsa-miR-5003-5p, hsa-miR-5004-3p, hsa-miR-5006-3p, hsa-miR-5008-5p, hsa-miR-500a-3p, hsa-miR-500a-5p, hsa-miR-501-3p, hsa-miR-501-5p, hsa-miR-5010-3p, hsa-miR-5010-5p, hsa-miR-5011-5p, hsa-miR-502-3p, hsa-miR-502-5p, hsa-miR-503-3p, hsa-miR-503-5p, hsa-miR-504-3p, hsa-miR-504-5p, hsa-miR-505-3p, hsa-miR-505-5p,
hsa-miR-506-5p, hsa-miR-507, hsa-miR-508-5p, hsa-miR-5087, hsa-miR-5089-5p, hsa-miR-509-3-5p, hsa-miR-509-5p, hsa-miR-510-5p, hsa-miR-5100, hsa-miR-511-3p, hsa-miR-512-3p, hsa-miR-512-5p, hsa-miR-513a-3p, hsa-miR-513a-5p, hsa-miR-513b-5p, hsa-miR-513c-3p, hsa-miR-514a-3p, hsa-miR-514b-3p, hsa-miR-5186, hsa-miR-5187-5p, hsa-miR-5189-3p, hsa-miR-5189-5p, hsa-miR-518d-5p, hsa-miR-518e-5p, hsa-miR-518f-5p,
hsa-miR-5190, hsa-miR-5192, hsa-miR-5193, hsa-miR-5194, hsa-miR-5196-5p, hsa-miR-5197-3p, hsa-miR-5197-5p, hsa-miR-519a-3p, hsa-miR-519a-5p, hsa-miR-519b-3p, hsa-miR-519b-5p, hsa-miR-519c-3p, hsa-miR-519c-5p, hsa-miR-519d-3p, hsa-miR-520a-3p, hsa-miR-520b-3p, hsa-miR-520c-3p, hsa-miR-520c-5p, hsa-miR-520d-3p, hsa-miR-520e-3p, hsa-miR-520f-3p, hsa-miR-520g-3p, hsa-miR-520g-5p, hsa-miR-520h, hsa-miR-521,
hsa-miR-522-3p, hsa-miR-522-5p, hsa-miR-523-5p, hsa-miR-526a-5p, hsa-miR-526b-3p, hsa-miR-526b-5p, hsa-miR-532-3p, hsa-miR-539-5p, hsa-miR-541-3p, hsa-miR-541-5p, hsa-miR-542-3p, hsa-miR-543, hsa-miR-544a, hsa-miR-544b, hsa-miR-545-5p, hsa-miR-548a-3p, hsa-miR-548a-5p, hsa-miR-548aa, hsa-miR-548ab, hsa-miR-548ac, hsa-miR-548ad-5p, hsa-miR-548ae-3p, hsa-miR-548ae-5p, hsa-miR-548ag, hsa-miR-548ah-3p,
hsa-miR-548ah-5p, hsa-miR-548ai, hsa-miR-548aj-3p, hsa-miR-548aj-5p, hsa-miR-548ak, hsa-miR-548am-3p, hsa-miR-548am-5p, hsa-miR-548an, hsa-miR-548ap-3p, hsa-miR-548ap-5p, hsa-miR-548aq-3p, hsa-miR-548aq-5p, hsa-miR-548ar-3p, hsa-miR-548ar-5p, hsa-miR-548as-5p, hsa-miR-548at-3p, hsa-miR-548au-3p, hsa-miR-548au-5p, hsa-miR-548av-5p, hsa-miR-548aw, hsa-miR-548ay-3p, hsa-miR-548ay-5p, hsa-miR-548az-3p, hsa-miR-548az-5p, hsa-miR-548b-3p,
hsa-miR-548b-5p, hsa-miR-548ba, hsa-miR-548bb-3p, hsa-miR-548bb-5p, hsa-miR-548c-3p, hsa-miR-548c-5p, hsa-miR-548d-3p, hsa-miR-548d-5p, hsa-miR-548e-3p, hsa-miR-548f-3p, hsa-miR-548f-5p, hsa-miR-548g-5p, hsa-miR-548h-3p, hsa-miR-548h-5p, hsa-miR-548i, hsa-miR-548j-3p, hsa-miR-548j-5p, hsa-miR-548k, hsa-miR-548l, hsa-miR-548m, hsa-miR-548n, hsa-miR-548o-3p, hsa-miR-548o-5p, hsa-miR-548p, hsa-miR-548s,
hsa-miR-548t-3p, hsa-miR-548t-5p, hsa-miR-548v, hsa-miR-548w, hsa-miR-548x-3p, hsa-miR-548x-5p, hsa-miR-548y, hsa-miR-548z, hsa-miR-550a-3-5p, hsa-miR-550a-3p, hsa-miR-550a-5p, hsa-miR-550b-2-5p, hsa-miR-552-5p, hsa-miR-556-5p, hsa-miR-557, hsa-miR-5571-5p, hsa-miR-558, hsa-miR-5580-3p, hsa-miR-5581-3p, hsa-miR-5581-5p, hsa-miR-5582-3p, hsa-miR-5582-5p, hsa-miR-5584-5p, hsa-miR-5586-3p, hsa-miR-5587-3p,
hsa-miR-5588-5p, hsa-miR-5589-3p, hsa-miR-5589-5p, hsa-miR-559, hsa-miR-5590-3p, hsa-miR-5590-5p, hsa-miR-5591-3p, hsa-miR-5591-5p, hsa-miR-561-3p, hsa-miR-561-5p, hsa-miR-564, hsa-miR-567, hsa-miR-568, hsa-miR-5681a, hsa-miR-5682, hsa-miR-5685, hsa-miR-569, hsa-miR-5692a, hsa-miR-5692b, hsa-miR-5692c, hsa-miR-5693, hsa-miR-5695, hsa-miR-5696, hsa-miR-5697, hsa-miR-5698,
hsa-miR-570-3p, hsa-miR-570-5p, hsa-miR-5700, hsa-miR-5703, hsa-miR-574-5p, hsa-miR-575, hsa-miR-577, hsa-miR-578, hsa-miR-5787, hsa-miR-579-3p, hsa-miR-581, hsa-miR-582-3p, hsa-miR-582-5p, hsa-miR-583, hsa-miR-584-3p, hsa-miR-585-5p, hsa-miR-586, hsa-miR-588, hsa-miR-589-3p, hsa-miR-590-3p, hsa-miR-590-5p, hsa-miR-595, hsa-miR-596, hsa-miR-597-3p, hsa-miR-597-5p,
hsa-miR-598-3p, hsa-miR-598-5p, hsa-miR-599, hsa-miR-601, hsa-miR-602, hsa-miR-603, hsa-miR-605-5p, hsa-miR-6068, hsa-miR-607, hsa-miR-6073, hsa-miR-6074, hsa-miR-6077, hsa-miR-6078, hsa-miR-6079, hsa-miR-608, hsa-miR-6080, hsa-miR-6081, hsa-miR-6083, hsa-miR-6085, hsa-miR-6086, hsa-miR-6088, hsa-miR-6089, hsa-miR-609, hsa-miR-6090, hsa-miR-610,
hsa-miR-612, hsa-miR-6124, hsa-miR-6127, hsa-miR-6128, hsa-miR-6129, hsa-miR-613, hsa-miR-6130, hsa-miR-6132, hsa-miR-6133, hsa-miR-6134, hsa-miR-615-3p, hsa-miR-6165, hsa-miR-619-3p, hsa-miR-619-5p, hsa-miR-623, hsa-miR-624-3p, hsa-miR-625-5p, hsa-miR-627-3p, hsa-miR-628-5p, hsa-miR-629-3p, hsa-miR-634, hsa-miR-641, hsa-miR-642a-3p, hsa-miR-642b-3p, hsa-miR-644a,
hsa-miR-645, hsa-miR-647, hsa-miR-648, hsa-miR-6499-3p, hsa-miR-650, hsa-miR-6504-3p, hsa-miR-6504-5p, hsa-miR-6505-5p, hsa-miR-6506-5p, hsa-miR-6507-3p, hsa-miR-6507-5p, hsa-miR-6509-5p, hsa-miR-651-3p, hsa-miR-6510-5p, hsa-miR-6511a-3p, hsa-miR-6511a-5p, hsa-miR-6511b-3p, hsa-miR-6512-3p, hsa-miR-6513-3p, hsa-miR-6513-5p, hsa-miR-6514-3p, hsa-miR-6515-3p, hsa-miR-6515-5p, hsa-miR-6516-5p, hsa-miR-652-3p,
hsa-miR-653-5p, hsa-miR-654-3p, hsa-miR-654-5p, hsa-miR-655-3p, hsa-miR-656-3p, hsa-miR-657, hsa-miR-658, hsa-miR-660-3p, hsa-miR-660-5p, hsa-miR-661, hsa-miR-663b, hsa-miR-664a-3p, hsa-miR-664a-5p, hsa-miR-664b-3p, hsa-miR-665, hsa-miR-670-3p, hsa-miR-671-5p, hsa-miR-6715a-3p, hsa-miR-6715b-3p, hsa-miR-6715b-5p, hsa-miR-6720-5p, hsa-miR-6721-5p, hsa-miR-6722-3p, hsa-miR-6726-5p, hsa-miR-6727-3p,
hsa-miR-6728-5p, hsa-miR-6729-5p, hsa-miR-6730-3p, hsa-miR-6731-5p, hsa-miR-6732-5p, hsa-miR-6733-5p, hsa-miR-6734-3p, hsa-miR-6734-5p, hsa-miR-6735-5p, hsa-miR-6737-5p, hsa-miR-6738-3p, hsa-miR-6738-5p, hsa-miR-6739-5p, hsa-miR-6740-3p, hsa-miR-6741-3p, hsa-miR-6741-5p, hsa-miR-6742-3p, hsa-miR-6743-5p, hsa-miR-6744-3p, hsa-miR-6744-5p, hsa-miR-6746-5p, hsa-miR-6747-3p, hsa-miR-6747-5p, hsa-miR-6748-5p, hsa-miR-6749-3p,
hsa-miR-6749-5p, hsa-miR-675-5p, hsa-miR-6750-3p, hsa-miR-6750-5p, hsa-miR-6751-5p, hsa-miR-6752-3p, hsa-miR-6752-5p, hsa-miR-6753-5p, hsa-miR-6754-3p, hsa-miR-6754-5p, hsa-miR-6756-3p, hsa-miR-6756-5p, hsa-miR-6757-3p, hsa-miR-6758-5p, hsa-miR-6759-3p, hsa-miR-6760-3p, hsa-miR-6760-5p, hsa-miR-6763-5p, hsa-miR-6764-5p, hsa-miR-6765-3p, hsa-miR-6765-5p, hsa-miR-6766-5p, hsa-miR-6768-5p, hsa-miR-6769a-3p, hsa-miR-6769a-5p,
hsa-miR-6769b-3p, hsa-miR-6769b-5p, hsa-miR-6770-3p, hsa-miR-6770-5p, hsa-miR-6771-3p, hsa-miR-6771-5p, hsa-miR-6776-3p, hsa-miR-6776-5p, hsa-miR-6777-3p, hsa-miR-6777-5p, hsa-miR-6778-5p, hsa-miR-6779-3p, hsa-miR-6779-5p, hsa-miR-6780a-5p, hsa-miR-6780b-5p, hsa-miR-6781-3p, hsa-miR-6781-5p, hsa-miR-6782-5p, hsa-miR-6783-3p, hsa-miR-6783-5p, hsa-miR-6785-5p, hsa-miR-6786-3p, hsa-miR-6786-5p, hsa-miR-6787-3p, hsa-miR-6788-5p,
hsa-miR-6789-5p, hsa-miR-6790-5p, hsa-miR-6791-3p, hsa-miR-6791-5p, hsa-miR-6792-3p, hsa-miR-6792-5p, hsa-miR-6793-3p, hsa-miR-6794-3p, hsa-miR-6794-5p, hsa-miR-6795-3p, hsa-miR-6795-5p, hsa-miR-6797-5p, hsa-miR-6799-5p, hsa-miR-6800-3p, hsa-miR-6803-5p, hsa-miR-6805-5p, hsa-miR-6806-3p, hsa-miR-6806-5p, hsa-miR-6807-5p, hsa-miR-6808-5p, hsa-miR-6809-3p, hsa-miR-6811-3p, hsa-miR-6812-5p, hsa-miR-6813-5p, hsa-miR-6815-3p,
hsa-miR-6816-5p, hsa-miR-6817-3p, hsa-miR-6818-5p, hsa-miR-6819-3p, hsa-miR-6819-5p, hsa-miR-6820-5p, hsa-miR-6822-3p, hsa-miR-6822-5p, hsa-miR-6823-5p, hsa-miR-6824-5p, hsa-miR-6825-3p, hsa-miR-6825-5p, hsa-miR-6826-3p, hsa-miR-6827-5p, hsa-miR-6828-5p, hsa-miR-6829-3p, hsa-miR-6830-3p, hsa-miR-6830-5p, hsa-miR-6831-5p, hsa-miR-6832-3p, hsa-miR-6832-5p, hsa-miR-6834-5p, hsa-miR-6835-3p, hsa-miR-6835-5p, hsa-miR-6836-3p,
hsa-miR-6836-5p, hsa-miR-6838-3p, hsa-miR-6838-5p, hsa-miR-6839-5p, hsa-miR-6840-3p, hsa-miR-6840-5p, hsa-miR-6841-3p, hsa-miR-6842-5p, hsa-miR-6845-3p, hsa-miR-6846-5p, hsa-miR-6847-3p, hsa-miR-6847-5p, hsa-miR-6848-5p, hsa-miR-6849-3p, hsa-miR-6851-5p, hsa-miR-6852-5p, hsa-miR-6853-5p, hsa-miR-6855-3p, hsa-miR-6856-5p, hsa-miR-6857-3p, hsa-miR-6858-3p, hsa-miR-6859-5p, hsa-miR-6860, hsa-miR-6862-5p, hsa-miR-6864-3p,
hsa-miR-6865-3p, hsa-miR-6867-3p, hsa-miR-6867-5p, hsa-miR-6868-3p, hsa-miR-6869-5p, hsa-miR-6870-5p, hsa-miR-6871-3p, hsa-miR-6871-5p, hsa-miR-6872-3p, hsa-miR-6873-3p, hsa-miR-6873-5p, hsa-miR-6875-3p, hsa-miR-6875-5p, hsa-miR-6876-5p, hsa-miR-6877-3p, hsa-miR-6878-3p, hsa-miR-6878-5p, hsa-miR-6879-5p, hsa-miR-6880-5p, hsa-miR-6882-5p, hsa-miR-6883-3p, hsa-miR-6883-5p, hsa-miR-6884-3p, hsa-miR-6884-5p, hsa-miR-6885-3p,
hsa-miR-6886-3p, hsa-miR-6887-3p, hsa-miR-6887-5p, hsa-miR-6888-3p, hsa-miR-6888-5p, hsa-miR-6889-3p, hsa-miR-6889-5p, hsa-miR-6890-3p, hsa-miR-6891-5p, hsa-miR-6892-3p, hsa-miR-6893-5p, hsa-miR-6894-5p, hsa-miR-6895-3p, hsa-miR-7-1-3p, hsa-miR-7-2-3p, hsa-miR-7-5p, hsa-miR-708-5p, hsa-miR-7106-5p, hsa-miR-7107-5p, hsa-miR-7108-3p, hsa-miR-7108-5p, hsa-miR-7110-3p, hsa-miR-7110-5p, hsa-miR-7111-5p, hsa-miR-7112-3p,
hsa-miR-7112-5p, hsa-miR-7113-3p, hsa-miR-7114-3p, hsa-miR-7114-5p, hsa-miR-7153-5p, hsa-miR-7154-3p, hsa-miR-7155-5p, hsa-miR-7157-5p, hsa-miR-7158-3p, hsa-miR-7159-5p, hsa-miR-7160-5p, hsa-miR-7162-3p, hsa-miR-744-5p, hsa-miR-759, hsa-miR-760, hsa-miR-761, hsa-miR-762, hsa-miR-765, hsa-miR-766-3p, hsa-miR-766-5p, hsa-miR-767-5p, hsa-miR-769-3p, hsa-miR-769-5p, hsa-miR-770-5p, hsa-miR-7703,
hsa-miR-7843-3p, hsa-miR-7843-5p, hsa-miR-7847-3p, hsa-miR-7849-3p, hsa-miR-7850-5p, hsa-miR-7851-3p, hsa-miR-7854-3p, hsa-miR-7855-5p, hsa-miR-7856-5p, hsa-miR-7974, hsa-miR-7977, hsa-miR-8052, hsa-miR-8054, hsa-miR-8055, hsa-miR-8057, hsa-miR-8059, hsa-miR-8062, hsa-miR-8065, hsa-miR-8066, hsa-miR-8068, hsa-miR-8072, hsa-miR-8073, hsa-miR-8079, hsa-miR-8082, hsa-miR-8084,
hsa-miR-8085, hsa-miR-8088, hsa-miR-8485, hsa-miR-873-3p, hsa-miR-873-5p, hsa-miR-874-3p, hsa-miR-874-5p, hsa-miR-875-5p, hsa-miR-876-3p, hsa-miR-876-5p, hsa-miR-877-3p, hsa-miR-877-5p, hsa-miR-885-5p, hsa-miR-887-5p, hsa-miR-888-3p, hsa-miR-889-3p, hsa-miR-889-5p, hsa-miR-890, hsa-miR-891a-3p, hsa-miR-891b, hsa-miR-892a, hsa-miR-9-3p, hsa-miR-9-5p, hsa-miR-920, hsa-miR-92a-1-5p,
hsa-miR-92a-2-5p, hsa-miR-92a-3p, hsa-miR-92b-3p, hsa-miR-93-3p, hsa-miR-93-5p, hsa-miR-934, hsa-miR-935, hsa-miR-936, hsa-miR-938, hsa-miR-939-3p, hsa-miR-939-5p, hsa-miR-940, hsa-miR-942-5p, hsa-miR-943, hsa-miR-944, hsa-miR-9500, hsa-miR-96-5p, hsa-miR-98-3p, hsa-miR-98-5p
